Organism: Mus musculus
Source: Mouse Genome Informatics, Mammalian Phenotype annotations of single-gene genotypes

Genes whose perturbation gives this phenotype (4):
- Fmn2 (formin 2): Fmn2<tm1Led>/Fmn2<tm1Led> PMID:12447394
- Nos3 (nitric oxide synthase 3, endothelial cell): Nos3<tm1Plh>/Nos3<tm1Plh> PMID:9607805
- Ptgs2 (prostaglandin-endoperoxide synthase 2): Ptgs2<tm1Jed>/Ptgs2<tm1Jed> PMID:9346237
- Mos (Mos proto-oncogene, serine/threonine kinase): Mos<tm1Gvw>/Mos<tm1Gvw> PMID:8692939

Phenotype: abnormal primary polar body morphology
any structural anomaly of the small cell formed by the first meiotic division of oocytes
Identifier: MP:0012737
Synonyms: abnormal first polar body morphology; abnormal polocytus primarius morphology
Parent terms: is a abnormal polar body morphology
